GO term: type 1 orexin receptor binding
Species: Sus scrofa
Database: Gene Ontology annotations
Description: Binding to a type 1 orexin receptor.
Identifier: GO:0031771
Synonyms: OX1 orexin receptor binding; type 1 hypocretin receptor binding
Parent terms: is a orexin receptor binding
Aspect: molecular function
Evidence codes: IBA biological aspect of ancestor

Genes annotated directly (1):
- HCRT (hypocretin neuropeptide precursor): enables, IBA
